GO term: dihydrolipoyllysine-residue succinyltransferase activity
Species: Dictyostelium discoideum
Database: Gene Ontology annotations
Description: Catalysis of the reaction: N(6)-[(R)-dihydrolipoyl]-L-lysyl-[2-oxoglutarate dehydrogenase complex component E2] + succinyl-CoA = N(6)-[(R)-S(8)-succinyldihydrolipoyl]-L-lysyl-[2-oxoglutarate dehydrogenase complex component E2] + CoA.
Identifier: GO:0004149
Synonyms: dihydrolipoamide S-succinyltransferase activity
Parent terms: is a S-succinyltransferase activity; is a catalytic activity, acting on a protein
Aspect: molecular function
Evidence codes: IBA biological aspect of ancestor; IEA electronic annotation

Genes annotated directly (1):
- odhB (2-oxoglutarate dehydrogenase E2 component): enables, IEA; IBA
